Organism: Rattus norvegicus
Source: Gene Ontology annotations
Aspect: biological process
Evidence codes: ISO sequence orthology

Genes annotated directly (1):
- Ndfip1 (Nedd4 family interacting protein 1): acts upstream of or within, ISO

Further genes annotated to more specific terms (151):
Il34, Il20, Esrra, Rab44, Ppargc1b, Evi2b, Thoc5, Myc, Klf10, Tjp2, Tmem64, Asxl2, Cul4a, Csf2, Tnf, Fshr, Tfe3, Cd4, Jun, Il3, Adipoq, Fstl3, Id2, Nme1, Ocstamp,
Trib1, Dlk1, Lef1, Il23a, Calca, Il5, Rbp1, Csf1r, Tescl, Tal1, Ror2, Lif, Mafb, Tm4sf19, C1qc, Ninj1, Mir223, Prdm16, Ccl9, Hax1, Hoxa7, Slc9b2, Acin1, Ifng, Hsf1,
Ubash3b, Runx1, Fbn1, Tesc, Tnfsf11, Pik3r1, Tgfb1, Zbtb46, Pilrb1, Ikzf1, Fshb, Mitf, Mir145, Nme2, Csf1, Adam10, Mir125b1, Il12b, Gsk3b, Traf6, Apc, Stat5a, Prkca, Ccl5, Gpr55,
Prxl2a, Foxp1, Rara, Cebpb, Ccr1, Fes, RT1-Db1, Itgam, Il4, Fos, Cdk6, Tob2, Ceacam1, Tyrobp, Tnfrsf11b, Inpp5d, Creb1, Ptpn2, Cldn18, Il17a, Lyn, Tnfaip6, Tmem178a, Tnfrsf11a, Zbtb7a,
Notch2, Nf1, Mtor, Ccl3, Dcstamp, Cd101, Pf4, Rb1, Mir125b2, Gata2, Pou4f2, Pla2g3, Apcs, Eeig1, Ctnnb1, Kitlg, Fadd, Qki, LOC120098270, Hcls1, Pirb, Ripk1, Gfi1b, Ctnnbip1, Pou4f1,
Clec2d, Stac2, Pias3, Ca2, Inpp4b, Zfpm1, Erfe, Lrrc17, Trem2, Fgfr3, Coro1c, Zfp36l1, Gpr68, Sfrp1, Gnas, Casp8, Cd74, Fbxw7, Ifnb1, Taok3, Gpr137b, Nedd9, Rassf2, Lilrb4, Rptor,
Ppp3ca

GO term: regulation of myeloid leukocyte differentiation
Any process that modulates the frequency, rate, or extent of myeloid leukocyte differentiation.
Identifier: GO:0002761
Parent terms: is a regulation of myeloid cell differentiation; is a regulation of leukocyte differentiation
Regulates: regulates myeloid leukocyte differentiation
Child terms with annotated genes: negative regulation of myeloid leukocyte differentiation (58); positive regulation of myeloid leukocyte differentiation (84); regulation of granulocyte differentiation (21); regulation of macrophage differentiation (26); regulation of monocyte differentiation (21); regulation of osteoclast differentiation (86); regulation of mast cell differentiation (5)
